Phenotype: posterior wing cell
Species: Drosophila melanogaster
Database: FlyBase phenotype annotations (phenotypic class, or the anatomical structure affected)
Description: Distal wing cell (intervein) region posterior to wing vein L3 (Ferris, 1950; Lindsley and Zimm, 1992). There are three of these per wing (Ferris, 1950; Lindsley and Zimm, 1992).
Identifier: FBbt:00004773
Parent terms: is a wing cell
Child terms with annotated genes: first posterior wing cell (19); second posterior wing cell (9); third posterior wing cell (4)

Genes whose perturbation gives this phenotype (2):
- fu (fused): fu<15>
- net (net): net<1> PMID:15371308

Further genes annotated to more specific terms (24):
- dpp (decapentaplegic)
- Egfr (Epidermal growth factor receptor)
- Sulf1 (Sulfated)
- aos (argos)
- sll (slalom)
- tkv (thickveins)
- hh (hedgehog)
- pyp (polyphene)
- Moe (Moesin)
- disp (dispatched)
- ptc (patched)
- gbb (glass bottom boat)
- wx (waxy)
- shf (shifted)
- kn (knot)
- kis (kismet)
- sax (saxophone)
- dlp (dally-like)
- B2038
- cs (creased)
- elB (elbow B)
- puff (puff)
- posterior-cell-blister (posterior cell blister)
- salm (spalt major)
